Set: polynucleotide adenylyltransferase activity (GO:0004652)
Species: Caenorhabditis elegans
Database: WormEnrichr library Coexpression Predicted GO Molecular Function 2018
Set type: genes predicted for the term from their co-expression with genes already linked to it

Genes (121):
drsh-1, cgh-1, zyg-12, patr-1, rfc-1, cpb-3, tlf-1, mex-6, imp-1, hex-4, eri-7, rpa-1, athp-2, ani-1, ari-1.4, Y57A10A.31, him-18, ubc-7, K12D12.5, dcap-2, aptf-3, tba-1, dut-1, prmt-9, ran-1,
rga-3, mei-1, ergo-1, pgap-1, imb-2, glp-1, mes-1, daf-18, ubq-1, tbb-1, T16G12.6, F19B6.1, rad-51, mex-1, mop-25.3, sel-10, smg-7, dsh-2, plk-1, cyb-1, pash-1, spd-2, mct-5, orc-5, tlk-1,
inx-14, tsp-12, tim-1, puf-6, ify-1, rcor-1, ubc-25, npp-10, sur-6, npp-9, sup-17, lin-35, lin-53, paa-1, prp-19, bub-3, tbp-1, cyb-2.1, akt-1, pcn-1, cdc-25.1, wdr-5.1, wee-1.3, pam-1, act-2,
glh-3, tbg-1, wago-1, rfc-3, mcm-10, smg-4, kin-4, mex-5, pos-1, puf-7, ari-1.3, mes-4, zipt-2.4, oma-2, gla-3, hira-1, F56F11.4, ncbp-1, edc-3, ced-3, pold-2, npp-19, bath-42, usp28, pold-1,
lex-1, tdp-1, srgp-1, spn-4, pigv-1, rsa-1, fbxl-2, cyb-2.2, mre-11, san-1, tbc-2, flh-1, mlh-1, F52B5.2, cdk-1, slx-1, lag-1, wdr-48, samp-1, zen-4, cpna-3
